# platelet-type bleeding disorder 16

Organism: Xenopus laevis
Source: Alliance of Genome Resources disease annotations
Evidence codes: IEA electronic annotation

A blood platelet disease characterized by autosomal dominant inheritance with macrothrombocytopenia, platelet anisocytosis, prolonged bleeding time but only mildly increased bleeding tendency that has material basis in heterozygous mutation in the ITGA2B gene on chromosome 17q21.31 or the ITGB3 gene on chromosome 17q21.32.

Associated genes (3):
- itga2b.2.L (integrin, alpha 2b (platelet glycoprotein IIb of IIb/IIIa complex, antigen CD41), gene 2 L homeolog): implicated via orthology, IEA based on ITGA2B (Hsa)
- itga2b.S (integrin subunit alpha 2b S homeolog): implicated via orthology, IEA based on ITGA2B (Hsa)
- itgb3.L (integrin subunit beta 3 L homeolog): implicated via orthology, IEA based on ITGB3 (Hsa)

Identifier: DOID:0060691
Synonyms: autosomal dominant Glanzmann thrombasthenia; autosomal dominant thrombasthenia of Glanzmann and Naegeli; BDPLT16; Glanzmann thrombasthenia-like with macrothromocytopenia 1
Parent terms: is a autosomal dominant disease; is a blood platelet disease
